Organism: Homo sapiens
Source: Gene Ontology annotations
Aspect: biological process
Evidence codes: IBA biological aspect of ancestor; IDA direct assay; IEA electronic annotation; TAS traceable author statement

Genes annotated directly (4):
- QTGAL (queuosine-tRNA galactosyltransferase): involved in, IDA PMID:37992713; IBA
- QTMAN (queuosine-tRNA mannosyltransferase): involved in, IDA PMID:37992713
- QTRT1 (queuine tRNA-ribosyltransferase catalytic subunit 1): involved in, TAS PMID:11255023; IDA PMID:20354154; IDA PMID:34241577; IEA
- QTRT2 (queuine tRNA-ribosyltransferase accessory subunit 2): involved in, IDA PMID:20354154; IDA PMID:34241577; IEA

Further genes annotated to more specific terms (2):
QNG1, SLC35F2

GO term: tRNA wobble guanine modification
The process in which a guanine at position 34 of a tRNA is post-transcriptionally modified. The wobble nucleoside of the tRNA sequence  (position 34) corresponds to the first position of the anticodon.
Identifier: GO:0002099
Parent terms: is a tRNA wobble base modification
Child terms with annotated genes: tRNA queuosine(34) biosynthetic process (2)
